Organism: Caenorhabditis elegans
Source: Gene Ontology annotations
Aspect: molecular function
Evidence codes: IEA electronic annotation; ISS sequence or structural similarity

Genes annotated directly (1):
- gars-1 (Glycine--tRNA ligase): enables, ISS; IEA

GO term: ATP:ATP adenylyltransferase activity
Catalysis of the reaction: 2 ATP + H+ = diphosphate + P(1),P(4)-bis(5'-adenosyl)tetraphosphate.
Identifier: GO:0141192
Parent terms: is a adenylyltransferase activity
